Usual Interstitial Pneumonia
Homo sapiens, DisGeNET, all sources

UMLS: C4721509
Class: Disease or Syndrome

Score 0.3 or more (19):
SFTPC WNT5A MUC5B ESR1 STAT3 DSP GPER1 HIF1A MMP3 PARN PLAU TERC TERT FAM13A ATP11A RTEL1 STN1 DPP9 SFTPA2

Score 0.1 to 0.3 (1):
CCL2

Score below 0.1, mostly text-mined (44):
CCR7, MPO, ABCA3, AR, ASCL1, CCND1, CD34, CEL, COL1A2, COL4A5, DCN, DKC1, STX2, FOXF1, TNC, IL4, IL13, ADAM11, MMP2, SERPINE1, PGR, MAPK7, PRTN3, PTGS2, PTPRC,
RASA1, S100A4, CCL5, CCL7, CCL21, CCL22, SPP1, VEGFA, CXCR4, NR4A3, RGS6, PDPN, SLC27A5, CD274, ATL1, SLC2A10, PARP9, AZIN2, GADL1
